GO term: regulation of glycolytic process
Species: Xenopus tropicalis
Database: Gene Ontology annotations
Description: Any process that modulates the frequency, rate or extent of glycolysis.
Identifier: GO:0006110
Synonyms: regulation of glycolysis involved in cellular glucose homeostasis
Parent terms: is a regulation of purine nucleotide catabolic process; is a regulation of generation of precursor metabolites and energy; is a regulation of carbohydrate catabolic process; is a regulation of ATP metabolic process
Regulates: regulates glycolytic process
Child terms with annotated genes: negative regulation of glycolytic process (1)
Aspect: biological process
Evidence codes: IBA biological aspect of ancestor; IEA electronic annotation

Genes annotated directly (4):
- prkag1 (protein kinase, AMP-activated, gamma 1 non-catalytic subunit): involved in, IBA
- prkag2 (protein kinase, AMP-activated, gamma 2 non-catalytic subunit): involved in, IBA
- prkag3 (protein kinase, AMP-activated, gamma 3 non-catalytic subunit): involved in, IBA
- slc2a6 (solute carrier family 2 (facilitated glucose transporter), member 6): acts upstream of or within, IEA

Further genes annotated to more specific terms (1):
tigar
